GO term: protein binding (part 8 of 22)
Species: Mus musculus
Database: Gene Ontology annotations
Description: Binding to a protein.
Identifier: GO:0005515
Synonyms: protein amino acid binding
Parent terms: is a binding
Child terms with annotated genes: SNARE binding (113); opsonin binding (22); complement binding (26); farnesylated protein binding (1); G-protein alpha-subunit binding (43); fibronectin binding (40); p53 binding (76); opsin binding (5); dystroglycan binding (14); signaling receptor binding (1476); calmodulin binding (125); lamin binding (18); profilin binding (12); beta-catenin binding (115); cytoskeletal protein binding (1001); transcription factor binding (654); Wnt-protein binding (30); growth factor binding (144); enzyme binding (2388); protein domain specific binding (804); cytokine binding (146); clathrin binding (51); cyclin binding (35); hemoglobin binding (10); GTP-dependent protein binding (27); beta-2-microglobulin binding (26); kininogen binding (4); heat shock protein binding (155); translation initiation factor binding (38); G-protein beta-subunit binding (26); G-protein gamma-subunit binding (3); haptoglobin binding (4); ubiquitin-like protein binding (115); copper-dependent protein binding (3); GTPase activating protein binding (21); apolipoprotein binding (18); very-low-density lipoprotein particle binding (5); inhibin binding (5); nodal binding (5); co-receptor binding (12); histone binding (163); identical protein binding (2563); X11-like protein binding (1); ATP-dependent protein binding (12); laminin binding (32); proteoglycan binding (53); angiostatin binding (4); phosphatidylinositol 3-kinase binding (43); insulin binding (5); insulin receptor substrate binding (15); transmembrane transporter binding (179); S100 protein binding (14); bone sialoprotein binding (1); alpha-catenin binding (12); gamma-catenin binding (14); dynein light chain binding (12); dynein heavy chain binding (15); dynein intermediate chain binding (40); TRAIL binding (3); SMAD binding (87)
Aspect: molecular function
Further genes annotated only to more specific terms: 3836
Evidence codes: IDA direct assay; IGI genetic interaction; IMP mutant phenotype; IPI physical interaction; ISS sequence or structural similarity

Genes annotated directly, continued:
- G3bp2: enables, IPI with Hspa8 PMID:37767704
- Gab1: enables, IPI with Grb2 PMID:10871282; IPI with Grb2 PMID:11445578; IPI with Grb2 PMID:15102471; IPI with UniProtKB:F1MWF1 (occurs in aortic endothelial cell) PMID:17178724; 4 more
- Gab2: enables, IPI with UniProtKB:Q9Y6Q6 PMID:15750601; IPI with Syk PMID:16456001; IPI with Lyn PMID:19171907; IPI with Ptpn6 PMID:19171907; 1 more
- Gab3: enables, IPI with Lyn (has input Lyn) PMID:11739737; IPI with Ptpn11 (has input Ptpn11) PMID:11739737; IPI with Grb2 (has input Grb2) PMID:11739737
- Gabarap: enables, IPI with UniProtKB:Q03555 PMID:10900017; IPI with Atg7 (has input Atg7) PMID:11890701; IPI with UniProtKB:Q3MII6 PMID:21383079; IPI with Retreg1 (has input Retreg1) PMID:34338405
- Gabarapl1: enables, IPI with Ldlrap1 PMID:17727637; IPI with Ngb (has input Ngb) PMID:22079573
- Gabarapl2: enables, IPI with Atg7 (has input Atg7) PMID:11890701; IPI with UniProtKB:Q3MII6 PMID:21383079
- Gabbr1: enables, IPI with Atf4 (has input Atf4) PMID:15013631; IPI with Kctd12 (has input Kctd12) PMID:20400944
- Gabbr2: enables, IPI with Atf4 (has input Atf4) PMID:15013631
- Gabpb1: enables, IPI with Ep300 PMID:25200183; IPI with Sirt7 PMID:25200183
- Gabra1: enables, IPI with Ppp3ca (has input Ppp3ca) PMID:12574411; IPI with UniProtKB:Q7Z7J7 PMID:28978485; IPI with Lhfpl4 PMID:29742426
- Gabra2: enables, IPI with Lhfpl4 PMID:28978485
- Gabra5: enables, IPI with UniProtKB:Q5WQV5 PMID:16467845
- Gabrb2: enables, IPI with Ppp3ca (has input Ppp3ca) PMID:12574411
- Gabrb3: enables, IPI with Lhfpl4 PMID:28978485
- Gabrg2: enables, IPI with Ppp3ca (has input Ppp3ca) PMID:12574411; IPI with Lhfpl4 PMID:29742426
- Gabrr1: enables, IPI with Ajap1, UniProtKB:Q53ZT3, Pianp PMID:30902970
- Gabrr2: enables, IPI with Ajap1, UniProtKB:Q53ZT3, Pianp PMID:30902970
- Gadd45a: enables, IPI with Cdk1 (has input Cdk1) PMID:12124778; IPI with Pcna (has input Pcna) PMID:12124778; IPI with Ccnb1 (has input Ccnb1) PMID:12124778
- Gadd45b: enables, IPI with Ccnb1 (has input Ccnb1) PMID:12124778; IPI with UniProtKB:Q8TAE8 PMID:12716909
- Gadd45g: enables, IPI with UniProtKB:P12004 PMID:11022036; IPI with Pcna PMID:11022036; IPI with Cdkn1a PMID:11022036; IPI with Ccnb1 (has input Ccnb1) PMID:12124778
- Gak: enables, IPI with PR:P45481 (occurs in oral region; has input PR:P45481) PMID:15752756; IPI with Il12rb2 PMID:17937931
- Galk1: enables, IPI with Eif2ak2 (has input Eif2ak2) PMID:7519779
- Ganab: enables, IPI with Prkcsh PMID:27462106; IPI with Ptprc (has input Ptprc) PMID:9148925
- Gap43: enables, IPI with Calm1 PMID:23462742
- Gapdh: enables, IPI with Kcnma1 PMID:19423573; IPI with UniProtKB:P23819 PMID:27461448
- Gapvd1: enables, IPI with Trip10 PMID:17189207
- Gar1: enables, IPI with Hmbox1 (part of telomerase activity; part of telomere maintenance via telomerase) PMID:23685356
- Garem2: enables, IPI with Itsn1, UniProtKB:Q9Z0R6 PMID:31718706
- Garin1a (golgi associated RAB2 interactor 1A): enables, IPI with Rab2b PMID:18256213
- Garin1b: enables, IPI with Rab2a, Rab2b (occurs in flagellated sperm cell) PMID:34714330
- Garin2: enables, IPI with Calm1 (occurs in sperm midpiece) PMID:29025071
- Garin3: enables, IPI with Rab2b PMID:18256213; IPI with Rab2a PMID:38935810; IPI with Rab2b PMID:38935810
- Gars1 (glycyl-tRNA synthetase 1): enables, IPI with UniProtKB:P41250 PMID:17545306; IPI with UniProtKB:P41250 PMID:17595294; IPI with PR:P22777 (has input PR:P22777) PMID:8939962
- Gas1: enables, IPI with Shh (has input Shh) PMID:11572986; IPI with Birc2 (has input Birc2) PMID:11906213; IPI with Shh PMID:19478089; IPI with UniProtKB:O35158 PMID:21802063; 3 more
- Gas2l2 (growth arrest-specific 2 like 2): enables, IPI with UniProtKB:P30543 PMID:23994616
- Gast: enables, IPI with Cckbr (occurs in brain; has input Cckbr) PMID:8876222; IPI with Cckbr (occurs in pancreas; has input Cckbr) PMID:8876222
- Gata1: enables, IPI with Med1 (has input Med1) PMID:11724781; IPI with Zfpm1 (occurs in nucleus) PMID:15234987; IPI with UniProtKB:Q9VPQ6 PMID:15644435; IPI with Tal1 PMID:16407974; 12 more
- Gata2: enables, IPI with Pou1f1 (has input Pou1f1) PMID:10367888
- Gata3 (GATA binding protein 3): enables, IPI with Tbx21 PMID:15662016; IPI with Runx3 (has input Runx3) PMID:20399120; IPI with Mta2 PMID:20636338; IPI with Tbx21 PMID:21690296; 1 more
- Gata4: enables, IPI with Nkx2-5 PMID:12845333; IPI with UniProtKB:Q99593 PMID:12845333; IPI with Tbx20 PMID:14550786; IPI with Smarcd3 (has input Smarcd3) PMID:15525990; 8 more
- Gata5: enables, IPI with Tbx20 PMID:14550786
- Gata6: enables, IPI with Nkx2-1 (has input Nkx2-1) PMID:11733512; IPI with Lmcd1 (has input Lmcd1) PMID:16199866; IPI with Lmcd1 PMID:16199866
- Gatad2b: enables, IPI with Nr4a1 (occurs in nucleus) PMID:19321449; IPI with Chd5 PMID:21931736
- Gba1: enables, IPI with Scarb2 PMID:27789271; IPI with Grn PMID:27789271; IPI with Hspa1a PMID:27789271
- Gbf1 (golgi-specific brefeldin A-resistance factor 1): enables, IPI with UniProtKB:P41542 PMID:12634853
- Gbp2b: enables, IPI with Sqstm1 PMID:21551061
- Gbp4 (guanylate binding protein 4): enables, IPI with Irf7 (has input Irf7) PMID:22095711
- Gbp5: enables, IPI with Nlrp3 PMID:22461501
- Gbp7: enables, IPI with Ncf2 PMID:21551061; IPI with Cyba PMID:21551061; IPI with Atg4b PMID:21551061
- Gcc2: enables, IPI with Wasf2 PMID:15102471
- Gck: enables, IPI with Prkaca (occurs in hepatocyte; has input Prkaca) PMID:12931191; IPI with Ppp1cc (has input Ppp1cc) PMID:12931191; IPI with Bad (occurs in hepatocyte; has input Bad) PMID:12931191; IPI with Brms1 (occurs in hepatocyte; has input Brms1) PMID:12931191; 1 more
- Gclc: enables, IPI with Gclm (has input Gclm) PMID:12384496; IPI with Gclm (has input Gclm) PMID:16081425; ISS
- Gclm: enables, IPI with Gclc (has input Gclc) PMID:12384496; IPI with Gclc (has input Gclc) PMID:16081425
- Gcm1: enables, IPI with PR:P45481 (has input PR:P45481) PMID:21558372
- Gcn1: enables, IPI with Impact (has input Impact) PMID:15937339
- Gcna: enables, IPI with Top2a PMID:31839538; IPI with Top1 PMID:31839538; IPI with Top2b PMID:31839538
- Gda: enables, IPI with Dlg4 (occurs in postsynaptic density) PMID:19022416; IPI with Dlg4 (occurs in postsynaptic density) PMID:19455133; IPI with Dlg4 (occurs in postsynaptic density) PMID:28671696
- Gdf11: enables, IPI with Acvr2b (has input Acvr2b) PMID:16845371
- Gdf2: enables, IPI with Acvrl1 PMID:20406889
- Gdf3: enables, IPI with Cripto (has input Cripto) PMID:16368929
- Gdf5: enables, IPI with Chrdl2 (has input Chrdl2) PMID:14660436; IPI with Htra1 (has input Htra1) PMID:14973287; IPI with Htra3 PMID:15206957
- Gdf7: enables, IPI with Bmp7 (has input Bmp7) PMID:12741987
- Gdi2: enables, IPI with Dzip1 PMID:25860027; IPI with Rab6a (has input Rab6a) PMID:7782346
- Gem (GTP binding protein overexpressed in skeletal muscle): enables, IPI with UniProtKB:P31946 PMID:14701738; IPI with UniProtKB:P31946 PMID:15860732
- Gemin6: enables, IPI with Gemin7 (has input Gemin7) PMID:11591653
- Gemin7: enables, IPI with Gemin6 (has input Gemin6) PMID:11591653
- Gfap: enables, IPI with Myo5a (has input Myo5a) PMID:12403814; IPI with Synm PMID:17356066; IPI with UniProtKB:P13473-1 PMID:20797626
- Gfi1: enables, IPI with Pias3 (occurs in nucleus) PMID:11060035; IPI with U2af1l4 PMID:16819553; IPI with Spi1 PMID:17197705; IPI with UniProtKB:P14921 PMID:17213822; 5 more
- Gfi1b: enables, IPI with Suv39h1 PMID:16688220; IPI with Ehmt2 PMID:16688220; IPI with Rcor3 (has input Rcor3) PMID:24843136; IPI with Rcor2 (has input Rcor2) PMID:24843136; 2 more
- Gfra1: enables, IPI with Ret PMID:23994200
- Gfra3: enables, IPI with Ret (has input Ret) PMID:15204970; IPI with Artn (has input Artn) PMID:15204970; IPI with Ret (has input Ret) PMID:9452475
- Gfral: enables, IPI with UniProtKB:Q99988 PMID:28846098; IPI with UniProtKB:Q99988 PMID:28846099
- Gga1: enables, IPI with Cnst PMID:19864490; IPI with Rabep1 PMID:25405894; IPI with Arl3 PMID:25405894
- Gga2: enables, IPI with Cnst PMID:19864490; IPI with Cd2ap PMID:26546360
- Ggn: enables, IPI with Fancl (has input Fancl) PMID:12574169; IPI with Ggnbp2 (has input Ggnbp2) PMID:15642376; IPI with Ggnbp1 (has input Ggnbp1) PMID:15642376; IPI with Oaz3 (has input Oaz3) PMID:15642376; 3 more
- Ggnbp1: enables, IPI with Ggn (has input Ggn) PMID:15642376; IPI with Ccdc159 PMID:38236177
- Ggnbp2: enables, IPI with Ggn (has input Ggn) PMID:15642376; IPI with Ggn PMID:15642376
- Ghr: enables, IPI with Stat5a PMID:8702683
- Ghrh: enables, IPI with Ghrhr (has input Ghrhr) PMID:10537133
- Ghrhr: enables, IPI with Ghrh (has input Ghrh) PMID:10537133
- Gigyf1: enables, IPI with Igf1r (has input Igf1r) PMID:12771153; IPI with Grb10 (has input Grb10) PMID:12771153
- Gigyf2: enables, IPI with Grb10 (has input Grb10) PMID:12771153
- Gimap3: enables, IPI with Bcl2 PMID:16509771; IPI with UniProtKB:Q07812 PMID:16509771; IPI with UniProtKB:Q07817-1 PMID:16509771
- Gimap5 (GTPase, IMAP family member 5): enables, IPI with Bcl2 PMID:16509771; IPI with UniProtKB:Q07812 PMID:16509771; IPI with UniProtKB:Q07817-1 PMID:16509771
- Gins1: enables, IPI with Gins4 (has input Gins4) PMID:16338220
- Gins4: enables, IPI with Gins1 (has input Gins1) PMID:16338220
- Gipc1: enables, IPI with Sema4c PMID:10318831; IPI with Lrp2 PMID:10827173; IPI with Tgfbr3 PMID:11546783; IPI with Myo6 (has input Myo6) PMID:15975910; 10 more
- Gipc2: enables, IPI with Sema4c PMID:10318831
- Git1: enables, IPI with Arhgef7 (has input Arhgef7) PMID:10428811; IPI with Arhgef7 PMID:16959763; IPI with Arhgef7 PMID:19022416; IPI with Grin3a PMID:24297929
- Git2: enables, IPI with Arhgef7 PMID:15102471
- Gja1: enables, IPI with Tmem43; IPI with Prkce PMID:11139474; IPI with Dbn1 (occurs in brain; has input Dbn1) PMID:15084279; IPI with Scn1b (occurs in cardiac muscle cell; occurs in ventricle cardiac muscle; has input Scn1b) PMID:15272007; 21 more
- Gjb2: enables, IPI with Gjb6 (has input Gjb6) PMID:14595769; IPI with Gjb4 PMID:15692151
- Gjb3: enables, IPI with Gja1 PMID:18055446
- Gjb4: enables, IPI with Gjb2 PMID:15692151
- Gjb6: enables, IPI with Gjb2 (has input Gjb2) PMID:14595769; IPI with Tjp1 PMID:16045494
- Gjc1 (gap junction protein, gamma 1): enables, IPI with Gja1 PMID:18055446; IPI with Cxadr PMID:18636119
- Gjd2: enables, IPI with Tjp2 (has input Tjp2) PMID:16650609
- Gk2 (glycerol kinase 2): enables, IPI with Pld6 PMID:28852571; IPI with Armc12 PMID:33536340
- Gkap1: enables, IPI with Prkg1 (has input Prkg1) PMID:10671526; IPI with Prkg1 PMID:10671526; IPI with Irs1 PMID:25586176; IPI with UniProtKB:P35570 PMID:25586176
- Glcci1: enables, IPI with Pgrmc2 (has input Pgrmc2) PMID:11591653; IPI with Ankrd24 (has input Ankrd24) PMID:11591653; IPI with Vps28 (has input Vps28) PMID:11591653
- Gldn: enables, IPI with Myoc PMID:23897819; IPI with UniProtKB:Q99972 PMID:23897819
- Gli1: enables, IPI with Sufu (has input Sufu) PMID:10531011; IPI with Sufu (has input Sufu) PMID:10920228; IPI with UniProtKB:Q2M1P5 PMID:19592253
- Gli2: enables, IPI with Zic1 PMID:11238441; IPI with Btrc (has input Btrc) PMID:16611981; IPI with Sufu (has input Sufu) PMID:19286674; IPI with Spop (has input Spop) PMID:19684112; 5 more
- Gli3: enables, IPI with Sufu (has input Sufu) PMID:10920228; IPI with PR:Q60698 (has input PR:Q60698) PMID:12435627; IPI with UniProtKB:Q925H1 PMID:19389374; IPI with UniProtKB:B7ZNG0 PMID:19549984; 7 more
- Glipr1l1: enables, IPI with Izumo1 PMID:31672133
- Glis2: enables, IPI with Ctnnd1 (has input Ctnnd1) PMID:17344476; IPI with Sufu PMID:21816948
- Glmn: enables, IPI with Cul7 PMID:12904573
- Glmp: enables, IPI with Mfsd1 PMID:31661432; IPI with Mfsd1 PMID:32959924
- Glrb (glycine receptor, beta subunit): enables, IPI with Gphn PMID:17347650; IPI with UniProtKB:Q03555 PMID:21829170; IPI with Gphn PMID:21829170
- Glrx3: enables, IPI with Csrp3 PMID:18258855; IPI with Csrp2 PMID:18258855; IPI with Ciapin1 PMID:21513700
- Gls: enables, IPI with UniProtKB:Q86WG3 PMID:16899818
- Glud1: enables, IPI with Sirt4 (has input Sirt4) PMID:16959573; IPI with Ripk3 (has input Ripk3) PMID:19498109; IPI with Hadh PMID:20670938
- Glul: enables, IPI with Palmd PMID:16323283; IPI with Ripk3 (has input Ripk3) PMID:19498109
- Gm11690: enables, IPI with Ctbp1 (occurs in B cell) PMID:34435359
- Gm12610: enables, IPI with Usp17la PMID:31674275
- Gm16364: enables, IPI with Igf2bp2 PMID:34750570
- Gm2044: enables, IPI with Eef2 PMID:37612724
- Gm4924: enables, IPI with UniProtKB:Q13263 PMID:16904636
- Gm52993: enables, IPI with Spocd1 PMID:38359823
- Gmcl1: enables, IPI with Tmpo (has input Tmpo) PMID:11591818; IPI with Tsg101 (has input Tsg101) PMID:12927808
- Gmeb1: enables, IPI with Rag1 (has input Rag1) PMID:19324890
- Gmnc: enables, IPI with Trp73 PMID:31028178; IPI with UniProtKB:Q15329 PMID:31028178
- Gmnn (geminin): enables, IPI with Cdt1 (occurs in nuclear pre-replicative complex) PMID:12192004; IPI with Hoxd10 PMID:14973489; IPI with Hoxa11 PMID:14973489; IPI with Scmh1 PMID:14973489; 6 more
- Gna11: enables, IPI with Slc39a9 PMID:26208885
- Gna13: enables, IPI with UniProtKB:Q9ES67 PMID:18940608; IPI with Aip PMID:19390533
- Gnai1: enables, IPI with Phf24 (has input Phf24) PMID:25242222
- Gnai2: enables, IPI with PR:P30557 (has input PR:P30557) PMID:8076637
- Gnai3 (G protein subunit alpha i3): enables, IPI with Nucleolin PMID:15102471; IPI with Phf24 (has input Phf24) PMID:25242222
- Gnao1: enables, IPI with Rgs14 PMID:10926822; IPI with Gnb3 PMID:22895717; IPI with Trpm1 PMID:26883481; IPI with Rgs16 PMID:18434540
- Gnaq: enables, IPI with UniProtKB:P31016 PMID:16354929; IPI with Grik2 PMID:16354929; IPI with Grik5 PMID:16354929; IPI with Aip PMID:19390533; 6 more
- Gnas: enables, IPI with PR:Q8VHN7 (has input PR:Q8VHN7) PMID:24191038; IPI with Adgrf1 (has input Adgrf1) PMID:27759003; IPI with Drd1 (has input Drd1) PMID:9016340
- Gnat1: enables, IPI with Rho (has input Rho) PMID:17881533
- Gnb1: enables, IPI with Gngt1 PMID:29410614
- Gnb2: enables, IPI with Pcbp1 (has input Pcbp1) PMID:11591653
- Gnb3: enables, IPI with Gnao1 PMID:22895717; IPI with Trpm1 PMID:26883481
- Gnb5: enables, IPI with Rgs7bp (has input Rgs7bp) PMID:15897264; IPI with Rgs9 (has input Rgs9) PMID:23555598; IPI with Rgs9bp PMID:23555598
- Gng4 (guanine nucleotide binding protein (G protein), gamma 4): enables, IPI with Kcnk1 PMID:24496152
- Gngt1: enables, IPI with Gnb1 PMID:29410614
- Gnl3: enables, IPI with Rsl1d1 (has input Rsl1d1) PMID:17158916
- Gnpat: enables, IPI with Pts (has input Pts) PMID:11591653
- Golga1: enables, IPI with UniProtKB:Q155P7 PMID:18827011
- Golga2: enables, IPI with Stk25 (has input Stk25) PMID:21111240
- Golga3: enables, IPI with Tsnax (has input Tsnax) PMID:12036294
- Golga5: enables, IPI with UniProtKB:Q99N72 PMID:15102471
- Golga7b: enables, IPI with Zdhhc5 PMID:31402609
- Gon4l: enables, IPI with Hdac1, Yy1, Sin3a PMID:21454521
- Gopc: enables, IPI with Rhoq PMID:11162552; IPI with Fzd8 PMID:11520064; IPI with Fzd5 PMID:11520064; IPI with Becn1 (has input Becn1) PMID:12372286; 7 more
- Gorab (golgin, RAB6-interacting): enables, IPI with Scyl1 PMID:12783284
- Gorasp2: enables, IPI with Blzf1 PMID:39765234
- Gpank1: enables, IPI with Npm1 (has input Npm1) PMID:15596447
- Gpat2: enables, IPI with Piwil2 PMID:23611983
- Gpat3: enables, IPI with Bscl2 PMID:27806294; IPI with Dhrs7b (occurs in adipocyte) PMID:28930673
- Gpat4: enables, IPI with Bscl2 PMID:27806294
- Gpatch8: enables, IPI with Dhx15 PMID:38688280; IPI with Fyn (has input Fyn) PMID:9185665
- Gpbp1: enables, IPI with Gtf2f2 (has input Gtf2f2) PMID:14612417; IPI with Polr2a (has input Polr2a) PMID:14612417; IPI with Tbp (has input Tbp) PMID:14612417; IPI with PR:P45481 (has input PR:P45481) PMID:14612417; 1 more
- Gpc3: enables, IPI with Slc2a4 (has input Slc2a4) PMID:18343214; IPI with Shh (has input Shh) PMID:18477453
- Gphn: enables, IPI with Glrb PMID:17347650; IPI with Pin1 PMID:17347650; IPI with Glrb PMID:21829170; IPI with Iqsec3, UniProtKB:Q3USH1, Arhgap32, Insyn1 PMID:27609886; 1 more
- Gphr (golgi pH regulator): enables, IPI with Rabl3 PMID:32220963
- Gpi1: enables, IPI with Parp14 PMID:17875708
- Gpld1: enables, IPI with Rabl2 (has input Rabl2) PMID:23055941
- Gpr107: enables, IPI with Vps35 (has input Vps35) PMID:24849652
- Gpr158: enables, IPI with Rgs7 (occurs in brain; has input Rgs7) PMID:22689652; IPI with Gnb5 (occurs in brain; has input Gnb5) PMID:22689652; IPI with Rgs6 (occurs in brain; has input Rgs6) PMID:22689652; IPI with UniProtKB:P31431 PMID:30282023; 2 more
- Gpr161: enables, IPI with UniProtKB:O75386 PMID:28154160; IPI with UniProtKB:P50607 PMID:28154160
- Gpr17: enables, IPI with Cysltr1 PMID:19561298
- Gpr179: enables, IPI with Rgs7 (has input Rgs7) PMID:22689652
- Gpr37l1: enables, IPI with Ptch1 (occurs in Bergmann glial cell; has input Ptch1) PMID:24062445
- Gpr50: enables, IPI with Kat5 PMID:21858214
- Gpr83: enables, IPI with Pcsk1n PMID:27117253
- Gprasp1: enables, IPI with Becn2 (has input Becn2) PMID:23954414
- Gprc5a: enables, IPI with Egfr PMID:25744720
- Gps1: enables, IPI with Cops5 (has input Cops5) PMID:9707402; IPI with Cops3 (has input Cops3) PMID:9707402; IPI with Cops4 (has input Cops4) PMID:9707402; IPI with Cops6 (has input Cops6) PMID:9707402; 2 more
- Gps2: enables, IPI with Rfx4 (has input Rfx4) PMID:18218630; IPI with Ube2n PMID:22424771
- Gpsm1: enables, IPI with Eef1a1 (has input Eef1a1) PMID:21689717
- Gpsm2: enables, IPI with UniProtKB:P78352 PMID:22117215; IPI with UniProtKB:Q62696 PMID:22117215; IPI with UniProtKB:Q5SYB0 PMID:23318951; IPI with UniProtKB:Q14980-2 PMID:23665171; 2 more
- Gpx1: enables, IPI with Mien1 PMID:17503775
- Gramd4: enables, IPI with Rtn4 PMID:25917084
- Grap2 (GRB2-related adaptor protein 2): enables, IPI with Map4k1 (has input Map4k1) PMID:15100220; IPI with UniProtKB:Q13094 PMID:16511262; IPI with UniProtKB:Q13094 PMID:17010654; IPI with UniProtKB:Q13094 PMID:19523899; 3 more
- Grb10: enables, IPI with Nedd4 PMID:10446181; IPI with Igf1r (has input Igf1r) PMID:12771153; IPI with Gigyf2 (has input Gigyf2) PMID:12771153; IPI with Gigyf1 (has input Gigyf1) PMID:12771153; 4 more
- Grb14: enables, IPI with UniProtKB:P29973 PMID:20890309
- Grb2: enables, IPI with Khdrbs1 PMID:10077576; IPI with Ajuba (has input Ajuba) PMID:10330178; IPI with Cd22 PMID:10373493; IPI with Tek PMID:10521483; 71 more
- Grb7: enables, IPI with Tek PMID:10521483; IPI with UniProtKB:Q03135 PMID:11075810; IPI with Elavl1 PMID:18273060; IPI with Tia1 PMID:18273060
- Grhl3: enables, IPI with Lmo4 (has input Lmo4) PMID:12666198; IPI with Grhl3 (has input Grhl3) PMID:12666198; IPI with Lmo4 PMID:16949565
- Gria1: enables, IPI with Hip1 PMID:12839988; IPI with Dlg4 (has input Dlg4) PMID:15883194; IPI with Gria4 (has input Gria4) PMID:15883194; IPI with UniProtKB:P23819 PMID:16601687; 13 more
- Gria2: enables, IPI with Cspg4 PMID:12458226; IPI with Grip1 PMID:12458226; IPI with Gria3 (has input Gria3) PMID:14687553; IPI with Dlg4 (has input Dlg4) PMID:15883194; 17 more
- Gria3: enables, IPI with PR:P23819 (has input PR:P23819) PMID:14687553; IPI with Sqstm1 PMID:19004011; IPI with Cnih2, Gria1, UniProtKB:P23819, Dlg4 PMID:33981040
- Gria4: enables, IPI with Gria1 (has input Gria1) PMID:15883194; IPI with PR:P23819 (has input PR:P23819) PMID:15883194; IPI with Dlg4 (has input Dlg4) PMID:15883194; IPI with Large1 PMID:29915039; 2 more
- Grid1: enables, IPI with Gopc (has input Gopc) PMID:12372286; IPI with UniProtKB:P23435 PMID:27418511
- Grid2 (glutamate receptor, ionotropic, delta 2): enables, IPI with Grid2ip (has input Grid2ip) PMID:11826110; IPI with Gopc (has input Gopc) PMID:12372286; IPI with Gopc PMID:12372286; IPI with Shank1 PMID:15207857; 9 more
- Grid2ip: enables, IPI with Src (has input Src) PMID:11826110; IPI with Pfn1 (has input Pfn1) PMID:11826110; IPI with Grid2 (has input Grid2) PMID:11826110; IPI with Pfn2 (has input Pfn2) PMID:11826110; 1 more
- Grifin: enables, IPI with Cryaa (has input Cryaa) PMID:19296714; IPI with Grifin (has input Grifin) PMID:9786891
- Grik1: enables, IPI with Grik2 (has input Grik2) PMID:17174564; IPI with Grik5 (has input Grik5) PMID:17174564; IPI with Neto2 (occurs in brain; has input Neto2) PMID:21734292; IPI with Neto1 (occurs in brain; has input Neto1) PMID:21734292
- Grik2: enables, IPI with Grik4 (has input Grik4) PMID:12954862; IPI with Gnaq PMID:16354929; IPI with UniProtKB:P31016 PMID:16354929; IPI with Neto2 (occurs in brain; has input Neto2) PMID:21734292; 1 more
- Grik3: enables, IPI with Grik2 (has input Grik2) PMID:15805114
- Grik4: enables, IPI with Grik2 (occurs in hippocampus CA3; has input Grik2) PMID:12954862; IPI with Grik5 (occurs in hippocampus CA3; has input Grik5) PMID:12954862; IPI with Neto1 (occurs in brain; has input Neto1) PMID:21734292
- Grik5: enables, IPI with Gnaq PMID:16354929; IPI with Dpysl2 (has input Dpysl2) PMID:24227739; IPI with Dpysl3 (has input Dpysl3) PMID:24227739
- Grin1: enables, IPI with Grin2b PMID:10862698; IPI with Dlg4 (occurs in postsynaptic density) PMID:10862698; IPI with Ephb2 (has input Ephb2) PMID:11754835; IPI with Grin2a (has input Grin2a) PMID:14645471; 25 more
- Grin2a: enables, IPI with Grin1 (has input Grin1) PMID:14645471; IPI with Myl7 (has input Myl7) PMID:15663482; IPI with Dlg4 (occurs in postsynaptic density) PMID:16332682; IPI with Grin1 (has input Grin1) PMID:16554481; 17 more
- Grin2b: enables, IPI with Camk2a PMID:10862698; IPI with Grin1 PMID:10862698; IPI with Dlg4 (occurs in postsynaptic density) PMID:10862698; IPI with Actn2 PMID:10862698; 38 more
- Grin2c: enables, IPI with Eps8 (has input Eps8) PMID:17018287; IPI with Snx27 (occurs in brain; has input Snx27) PMID:21300787; IPI with UniProtKB:P35439 PMID:7929101; IPI with Grin1 (has input Grin1) PMID:8595214; 1 more
- Grin3a: enables, IPI with Git1 PMID:24297929; IPI with Grin1 (has input Grin1) PMID:9620802
- Grip1: enables, IPI with UniProtKB:P23819 PMID:12458226; IPI with Cspg4 PMID:12458226; IPI with Vdr PMID:12529369; IPI with Fras1 (has input Fras1) PMID:14730302; 10 more
- Grip2: enables, IPI with Fras1 (has input Fras1) PMID:14730302
- Gripap1: enables, IPI with UniProtKB:A3KBF5 PMID:17761173; IPI with UniProtKB:Q9NRI5 PMID:29961565
- Grk2: enables, IPI with Adra2b (has input Adra2b) PMID:15218143; IPI with Adra2a (has input Adra2a) PMID:15218143; IPI with Nedd4 (has input Nedd4) PMID:17544362; IPI with PR:Q8CFI0 (has input PR:Q8CFI0) PMID:17544362
- Grk5: enables, IPI with UniProtKB:Q9UQL6 PMID:18711143
- Grk6 (G protein-coupled receptor kinase 6): enables, IPI with UniProtKB:Q28619 PMID:10446210
- Grm1 (glutamate receptor, metabotropic 1): enables, IPI with Itpr1 (has input Itpr1) PMID:15579147; IPI with Homer1 (has input Homer1) PMID:15579147; IPI with Homer3 (occurs in Purkinje cell; has input Homer3) PMID:18480293; IPI with Homer2 (has input Homer2) PMID:9808458
- Grm5: enables, IPI with Homer1 (has input Homer1) PMID:12176012; IPI with UniProtKB:Q13526 PMID:23911326; IPI with UniProtKB:Q9Z214 PMID:23911326; IPI with UniProtKB:Q9Z214-1 PMID:23911326; 3 more
- Grm6: enables, IPI with Nyx PMID:21832182; IPI with Lrit1 PMID:29590622; IPI with Lrit1 PMID:29590623
- Grn: enables, IPI with Slpi PMID:12526812; IPI with Comp (has input Comp) PMID:17307734; IPI with Psap PMID:26370502; IPI with Psap (occurs in lysosome) PMID:26370502; 1 more
- Grpr: enables, IPI with Oprm1 (occurs in basement membrane; occurs in membrane) PMID:22000021
- Grxcr2: enables, IPI with Tprn (has input Tprn) PMID:30380417
- Gsc: enables, IPI with Hdac1 (has input Hdac1) PMID:17568773; IPI with Foxh1 (has input Foxh1) PMID:17568773; IPI with Hdac4 (has input Hdac4) PMID:17568773; IPI with Hdac11 (has input Hdac11) PMID:17568773; 2 more
- Gsc2: enables, IPI with Rnf4 (has input Rnf4) PMID:10822263
- Gsg1: enables, IPI with Papolb PMID:18325338
- Gsk3a: enables, IPI with UniProtKB:P29067 PMID:16051150; IPI with Bcl2l11 (part of cellular response to glucocorticoid stimulus) PMID:20371704; IPI with Ccdc28a PMID:38597936
- Gsk3b: enables, IPI with Csnk2a1 (has input Csnk2a1) PMID:12432063; IPI with Psen1 (has input Psen1) PMID:12805290; IPI with UniProtKB:P29067 PMID:16051150; IPI with Epm2a PMID:16959610; 20 more
- Gsn: enables, IPI with Rabl2 (occurs in testis; has input Rabl2) PMID:23055941; IPI with Flii PMID:37126682
- Gstcd: enables, IPI with Ufc1 (has input Ufc1) PMID:11591653
- Gstk1: enables, IPI with Adipoq PMID:19011089
- Gstm1: enables, IPI with Iqub (has input Iqub) PMID:19706271; IPI with Gstm2 (has input Gstm2) PMID:2689439
- Gstm2: enables, IPI with Gstm1 (has input Gstm1) PMID:2689439
- Gstm5: enables, IPI with Pfkm (occurs in sperm; has input Pfkm) PMID:19889946
- Gsto2: enables, IPI with Ccin PMID:35793634
- Gtf2a1: enables, IPI with Tbpl1 (has input Tbpl1) PMID:15927180; IPI with Gtf2a1l (has input Gtf2a1l) PMID:15927180
- Gtf2a1l: enables, IPI with Tbpl1 (has input Tbpl1) PMID:15927180; IPI with Gtf2a1 (has input Gtf2a1) PMID:15927180
- Gtf2b: enables, IPI with Gpbp1 (has input Gpbp1) PMID:14612417; IPI with Tuba1a PMID:24244602
- Gtf2e2: enables, IPI with Poc5 (has input Poc5) PMID:11591653; IPI with Epop PMID:23180766
- Gtf2f1 (general transcription factor IIF, polypeptide 1): enables, IPI with Msx2 (has input Msx2) PMID:9265625
- Gtf2h5: enables, IPI with UniProtKB:P03519 PMID:28888655
- Gtf2i: enables, IPI with Gtf2ird2 (has input Gtf2ird2) PMID:22899722
- Gtf2ird2: enables, IPI with Gtf2i (has input Gtf2i) PMID:22899722; IPI with UniProtKB:Q9UHL9 PMID:22899722
- Gtpbp2: enables, IPI with Pelo (has input Pelo) PMID:25061210; IPI with Pelo PMID:25061210
- Gucy2f: enables, IPI with Rd3 PMID:21078983
- Gys1: enables, IPI with Epm2aip1 (has input Epm2aip1) PMID:24142699
- Gys2: enables, IPI with Ppp1ca, Ppp1r3g PMID:31553910; IPI with Ppp1r3b PMID:31553910
- Gzmb (granzyme B): enables, IPI with Serpinb9 (has input Serpinb9) PMID:15454490; IPI with Serpinb9 (has input Serpinb9) PMID:16618603
- Gzmm: enables, IPI with UniProtKB:Q3TJ69 PMID:15454490
- H1f1: enables, IPI with Nasp (has input Nasp) PMID:10893414; IPI with UniProtKB:P01267 PMID:9664069
- H1f10: enables, IPI with Rrp1b (has input Rrp1b) PMID:19710015
- H1f2: enables, IPI with Nasp (has input Nasp) PMID:10893414; IPI with Nasp PMID:10893414; IPI with Chd8 (has input Chd8) PMID:22083958; IPI with UniProtKB:O41974 PMID:26581985
- H1f3: enables, IPI with Nasp (has input Nasp) PMID:10893414
- H1f4 (H1.4 linker histone, cluster member): enables, IPI with Nasp (has input Nasp) PMID:10893414
- H1f5: enables, IPI with Msx1 (has input Msx1) PMID:15192231; IPI with Msx1 PMID:15192231; IPI with Msx1 PMID:16600910
- H2-Aa: enables, IPI with PR:P06345 PMID:7985028
- H2-Ab1: enables, IPI with Cd74 (has input Cd74) PMID:7985028; IPI with H2-Aa PMID:7985028
- H2-D1: enables, IPI with B2m (has input B2m) PMID:14735325; IPI with Tap1 (has input Tap1) PMID:14735325; IPI with Tap2 (has input Tap2) PMID:14735325; IPI with Bcap31 (has input Bcap31) PMID:15187134
- H2-DMa: enables, IPI with H2-DMb2 (has input H2-DMb2) PMID:9768758
- H2-DMb2: enables, IPI with PR:P28078 (has input PR:P28078) PMID:9768758
- H2-Eb1: enables, IPI with Dpm2 (has input Dpm2) PMID:11591653
- H2-K1: enables, IPI with Fes PMID:22522491
- H2al1a: enables, IPI with H2bc1 (has input H2bc1) PMID:17261847
- H2al2a: enables, IPI with H2bc1 (has input H2bc1) PMID:17261847; IPI with Ccdc159 PMID:38236177
- H2ax: enables, IPI with Fancd2 PMID:17304220; IPI with Baz1b PMID:19092802; IPI with Aifm1 (occurs in nucleus) PMID:20360685; IPI with Scml2 (has input Scml2) PMID:25634095
- H2az1: enables, IPI with Vps72 PMID:30842416
- H2bc21: enables, IPI with Wdtc1 (has input Wdtc1) PMID:17767906
- H3c1: enables, IPI with Cbx1 PMID:11882902; IPI with UniProtKB:Q8WTS6 PMID:15525938; IPI with Cbx1 PMID:16547356
- H3c13: enables, IPI with UniProtKB:Q8TF76-1 PMID:19918049
- H4c1: enables, IPI with Oga PMID:16356930; IPI with Atad2 PMID:20581866
- Hacd3: enables, IPI with UniProtKB:P63000 PMID:10747961; IPI with UniProtKB:Q13200 PMID:25036637
- Hadh: enables, IPI with Glud1 PMID:20670938
- Hadha: enables, IPI with Mtln PMID:29949755
- Hadhb: enables, IPI with Mtln PMID:29949755
- Hand1: enables, IPI with Tcf3 (occurs in transcription regulator complex) PMID:10924525; IPI with Hand2 PMID:10924525; IPI with Hand2 (occurs in transcription regulator complex) PMID:10924525; IPI with Tcf3 (has input Tcf3) PMID:12070084; 4 more
- Hand2: enables, IPI with Tcf3 (occurs in transcription regulator complex) PMID:10924525; IPI with Hand1 PMID:10924525; IPI with Hand1 (occurs in transcription regulator complex) PMID:10924525; IPI with Tcf3 (has input Tcf3) PMID:12070084; 6 more
- Hap1: enables, IPI with Dctn1 (has input Dctn1) PMID:15242649; IPI with PR:P42859 (has input PR:P42859) PMID:15242649; IPI with UniProtKB:Q8K3E5 PMID:21146532; IPI with UniProtKB:Q8K3E5 PMID:23532844; 2 more
- Havcr1: enables, IPI with Timd4 PMID:15793576; IPI with Cd300lb (has input Cd300lb) PMID:20566714; IPI with Cd5l PMID:26726878
- Havcr2: enables, IPI with Lgals9 PMID:16286920; IPI with Hmgb1 (occurs in endosome) PMID:22842346; IPI with Ceacam1 PMID:25363763
- Hax1: enables, IPI with UniProtKB:Q13563 PMID:10760273; IPI with Stat3 PMID:15102471; IPI with Arrb1 PMID:15102471; IPI with Parl PMID:18288109; 2 more
- Hbb-b2: enables, IPI with Ypel4 (has input Ypel4) PMID:34354145
- Hbp1: enables, IPI with Sin3a PMID:15235594; IPI with Rb1 PMID:9178770
- Hbs1l: enables, IPI with Pelo PMID:25061210
- Hccs: enables, IPI with Slc1a1 PMID:16858406; IPI with Xiap PMID:16858406
- Hcfc1: enables, IPI with Bap1 PMID:22878500; IPI with Tet1 PMID:23352454
- Hck: enables, IPI with UniProtKB:P42768 PMID:12235133
- Hcls1: enables, IPI with Hs1bp3 (has input Hs1bp3) PMID:10590261; IPI with Lck PMID:10713104; IPI with Lyn PMID:10713104; IPI with Fyn PMID:10713104; 2 more
- Hcn1: enables, IPI with Pex5l (has input Pex5l) PMID:15564593; IPI with Tmem74 (has input Tmem74) PMID:30886335
- Hcn2: enables, IPI with Pex5l (has input Pex5l) PMID:15564593; IPI with UniProtKB:P00523 PMID:16079136; IPI with UniProtKB:Q8IYB4-6 PMID:25800552
- Hcn3: enables, IPI with Pex5l (has input Pex5l) PMID:15564593; IPI with Kctd3, Pex5l PMID:23382386
- Hcn4: enables, IPI with Pex5l (has input Pex5l) PMID:15564593; IPI with Cav3 (occurs in heart; has input Cav3) PMID:19238754
- Hcrtr1: enables, IPI with PR:P51807 (has input PR:P51807) PMID:22028875; IPI with Dynlt3 (has input Dynlt3) PMID:22028875
- Hcrtr2: enables, IPI with PR:P51807 (has input PR:P51807) PMID:22028875
- Hcst: enables, IPI with Klrk1 (has input Klrk1) PMID:12426565; IPI with Cd300c2 (has input Cd300c2) PMID:12893283; IPI with Clec5a PMID:19074552; IPI with Tyrobp PMID:19251634; 1 more
- Hdac1: enables, IPI with Dnmt1 PMID:10615135; IPI with Msx3 (has input Msx3) PMID:11115394; IPI with Hr (has input Hr) PMID:11641275; IPI with Hdac2 (has input Hdac2) PMID:11836251; 77 more
